Adipose-L1-Dendritic
Homo sapiens, Enrichr library Azimuth 2023

Set type: marker genes of a cell type
Resource: https://azimuth.hubmapconsortium.org/

Genes (9):
- RTN1 (reticulon 1)
- FLT3 (fms related receptor tyrosine kinase 3)
- HLA-DPB1 (major histocompatibility complex, class II, DP beta 1)
- HLA-DRA (major histocompatibility complex, class II, DR alpha)
- CD74 (CD74 molecule)
- HLA_DQA1
- HLA-DPA1 (major histocompatibility complex, class II, DP alpha 1)
- HLA-DQB1 (major histocompatibility complex, class II, DQ beta 1)
- IL1R2 (interleukin 1 receptor type 2)
